Gene-disease associations from all sources, text mining included, DisGeNET
Organism: Homo sapiens
Each line gives the genes, then the name.

S100A12 -> organic disease
MIR21 -> organic heart disease
BMP4, FGFR3 -> orthopedic disorders
AMH, TIMP1 -> ovarian cystic disease
EZH2, NF2, PTN, PAX8 -> ovarian serous tumor
ACE -> pacemaker ddd
CRP -> pancreatitis as a complication
TNF -> pancreatitis biliary
CFTR, SPINK1, PRSS1, CTRC, AKR1A1 -> pancreatitis idiopathic
PON1 -> paraoxonase activity
CASR, PTH -> parathyroiditis
SLC6A3 -> paternal alcoholism
MDH2 -> peptidylamidoglycolate lyase activity
SLPI -> peri-menopausal
IDS, IL4 -> perseverative thinking
KIAA0319, CNTNAP2, BCL11A, FOXP2, DYX5 -> phonological developmental disorder
TP53 -> pituitary giant
THRB -> pituitary incidentaloma
SOCS3, GAS5, COPD, MIR455 -> pneumonia childhood
HLA-DRB1, HPT -> polyglandular failure
GPT -> poorly controlled diabetes mellitus
F5, FLVCR1 -> postoperative stroke
ALB, HLA-E, HLA-G, POR, REN -> preeclampsia and eclampsia
PGF -> preeclampsia postpartum
PCP4 -> pregnancy preterm
IGF2, NTRK2, VEGFA, HAND1, HAND2 -> prenatal alcohol exposure
SCN5A -> preterm contractions
MIR21 -> progressive anemia
EGFR -> progressive non-small cell lung cancer
F2 -> prothrombin type 3 phenotype
TAC1, TRPA1, CD160, B3GAT1, TRPV3 -> pruritus chronic
DEFA6, REG1A, ACAD8 -> pseudomembranous colitis
SLC9A6 -> psychiatric emergencies
WFS1, ANK2, BDNF, CYP2D6, SCN5A -> psychiatric hospitalization
TTR, ACAD8 -> psychological disturbance
CRP, FMR1 -> psychosocial impairment
MPZ -> radiating back pain
FAF1 -> rapid ventricular response
TNF -> recurrent Wilms tumor and other childhood kidney tumors
RUNX1 -> recurrent childhood acute myeloid leukemia
